establishment of protein localization to vacuole
Homo sapiens, miEAA, miRPathDB GO Biological process mature

microRNAs (9):
- hsa-miR-140-5p
- hsa-miR-15b-5p
- hsa-miR-424-5p
- hsa-miR-365a-3p
- hsa-miR-15a-5p
- hsa-miR-6838-5p
- hsa-miR-195-5p
- hsa-miR-497-5p
- hsa-miR-21-5p
